Organism: Rattus norvegicus
Source: Alliance of Genome Resources disease annotations
Evidence codes: IEA electronic annotation

Associated genes (1):
- Baiap2 (BAR/IMD domain containing adaptor protein 2): implicated via orthology, IEA based on BAIAP2 (Hsa)

Disease: developmental and epileptic encephalopathy 120
A developmental and epileptic encephalopathy that is characterized by severe infantile epilepsy, developmental delay, and intellectual disability and that has material basis in heterozygous mutation in the BAIAP2 gene on chromosome 17q25.
Identifier: DOID:0051089
Synonyms: DEE120
Parent terms: is a autosomal dominant disease; is a developmental and epileptic encephalopathy
